# regulation of DNA biosynthetic process

Organism: Macaca mulatta
Source: Gene Ontology annotations
Aspect: biological process
Evidence codes: IEA electronic annotation

Any process that modulates the frequency, rate or extent of DNA biosynthetic process.

Genes annotated directly: involved in, IEA (8):
- ING5 (inhibitor of growth family member 5)
- MEAF6 (MYST/Esa1 associated factor 6)
- CDKN1A (cyclin dependent kinase inhibitor 1A)
- KAT7 (lysine acetyltransferase 7)
- JADE2 (jade family PHD finger 2)
- ING4 (inhibitor of growth family member 4)
- JADE3 (jade family PHD finger 3)
- JADE1 (jade family PHD finger 1)

Further genes annotated to more specific terms (35):
HGF, TERF2, HNRNPA1, TERF1, DCP2, TNKS2, NIBAN2, SOX7, SMOC2, TINF2, NAT10, CCT7, DACH1, ATM, POT1, FBXO4, CTC1, CCT2, PIF1, PDGFRB, EXOSC10, ANKRD1, DERPC, PDGFB, TP53,
CDK3, GNL3L, PARN, ZNF346, ACD, PRKD2, TNKS, STN1, NOX4, HNRNPU

Identifier: GO:2000278
Synonyms: regulation of DNA anabolism; regulation of DNA biosynthesis; regulation of DNA formation; regulation of DNA synthesis
Parent terms: is a regulation of macromolecule biosynthetic process; is a regulation of DNA metabolic process
Regulates: regulates DNA biosynthetic process
Child terms with annotated genes: regulation of telomere maintenance via telomerase (24); negative regulation of DNA biosynthetic process (21); positive regulation of DNA biosynthetic process (17)
